Organism: Rattus norvegicus
Source: Alliance of Genome Resources disease annotations
Evidence codes: IEA electronic annotation

Associated genes (1):
- Dab1 (DAB adaptor protein 1): implicated via orthology, IEA based on DAB1 (Hsa)

Disease: spinocerebellar ataxia 37
An autosomal dominant cerebellar ataxia that is characterized by progressive ataxia and dysarthria, presenting in mid-adulthood, and has material basis in mutation to the DAB1 gene.
Identifier: DOID:0050984
Synonyms: SCA37; spinocerebellar ataxia type 37
Parent terms: is a autosomal dominant cerebellar ataxia
